Gene list: defense response to bacterium
Species: Homo sapiens
Database: Harmonizome dataset GO Biological Process Annotations 2015
Description: Reactions triggered in response to the presence of a bacterium that act to protect the cell or organism. (Gene Ontology, GO_0042742)
Link: http://amigo.geneontology.org/amigo/term/GO:0042742
Set type: biological process

Genes (171):
ACP5, ADAM17, ADAMTS4, ADAMTS5, ANKRD17, ANXA3, AZU1, BCL3, BPI, BPIFA1, BPIFA2, C5AR1, CAMP, CARD9, CCL20, CD160, CD36, CD4, CEBPE, CFP, CHGA, COCH, CRP, CST11, CXCL13,
CXCL6, DCD, DEFA3, DEFA4, DEFA5, DEFA6, DEFB1, DEFB108B, DEFB110, DEFB112, DEFB113, DEFB114, DEFB115, DEFB116, DEFB118, DEFB119, DEFB121, DEFB123, DEFB124, DEFB125, DEFB126, DEFB127, DEFB128, DEFB129, DEFB131A,
DEFB132, DEFB133, DEFB134, DEFB135, DEFB136, DMBT1, DROSHA, ELANE, FCER1G, FCN2, FGA, FGB, FGR, GALP, GBP2, GBP6, GNLY, GPR15LG, H2BC11, H2BC12, H2BC21, HAMP, HLA-E, HP, HTN1,
HTN3, IFNB1, IFNE, IFNG, IL10, IL12A, IL12B, IL22RA1, IL23A, IL23R, IL27RA, IL6, IL6R, IRF8, ISG15, JCHAIN, LALBA, LBP, LEAP2, LOC102724334, LPO, LTA, LTF, LYST, LYZ,
MAVS, MBL2, MICA, MMP7, MR1, MUC5B, MYD88, MYO1F, NLRC4, NLRP1, NLRP10, NOD1, NOD2, NOS2, NOTCH2, OPTN, P2RX7, PELI3, PGLYRP1, PGLYRP2, PGLYRP3, PGLYRP4, PLA2G1B, PLA2G2A, PLAC8,
PLD1, PPBP, PRG2, PRKCD, PYCARD, RAB1A, RBPJ, REG3G, RIPK2, RNASE3, RNASE7, ROMO1, RPL39, S100A12, S100A14, S100A7, S100A8, S100A9, SEH1L, SELP, SERPINE1, SFTPD, SLAMF8, SLC11A1, SPACA3,
SPON2, SSC5D, STAB1, STAB2, SYK, TBK1, TIRAP, TLR2, TLR3, TLR4, TLR5, TLR6, TLR9, TMF1, TNF, TNFAIP8, TNFRSF14, TNFRSF1A, TNFSF8, VGF, WFDC12
